Organism: Canis lupus familiaris
Source: Gene Ontology annotations
Aspect: molecular function
Evidence codes: IBA biological aspect of ancestor; IEA electronic annotation

Genes annotated directly (1):
- NLRP3 (NLR family pyrin domain containing 3): enables, IBA; IEA

Genes annotated directly: enables, IEA (92):
- ASCL5
- ATOH8
- BCL2 (BCL2 apoptosis regulator)
- BCL3 (BCL3 transcription coactivator)
- BCOR (BCL6 corepressor)
- BMAL1 (basic helix-loop-helix ARNT like 1)
- CBX5 (chromobox 5)
- CCNT1 (cyclin T1)
- CEBPG (CCAAT enhancer binding protein gamma)
- CENPF (centromere protein F)
- CGGBP1 (CGG triplet repeat binding protein 1)
- CHCHD2 (coiled-coil-helix-coiled-coil-helix domain containing 2)
- CHD4 (chromodomain helicase DNA binding protein 4)
- CNOT7 (CCR4-NOT transcription complex subunit 7)
- CREBBP (CREB binding protein)
- CRY1 (cryptochrome circadian regulator 1)
- CTBP1 (C-terminal binding protein 1)
- CTBP2 (C-terminal binding protein 2)
- CTNNB1 (catenin beta 1)
- CXXC5 (CXXC finger protein 5)
- DAZAP2 (DAZ associated protein 2)
- DDX20 (DEAD-box helicase 20)
- DGKQ (diacylglycerol kinase theta)
- DHX33 (DEAH-box helicase 33)
- E2F1
- EP300 (E1A binding protein p300)
- FOXH1 (forkhead box H1)
- FOXO4 (forkhead box O4)
- GATA6 (GATA binding protein 6)
- GMNN (geminin DNA replication inhibitor)
- GTF2B
- HCFC1 (host cell factor C1)
- HDAC1 (histone deacetylase 1)
- HDAC11 (histone deacetylase 11)
- HDAC2 (histone deacetylase 2)
- HDAC4 (histone deacetylase 4)
- HHEX (hematopoietically expressed homeobox)
- HMGB1 (high mobility group box 1)
- HMGB2 (high mobility group box 2)
- HOXA7 (homeobox A7)
- HOXC13 (homeobox C13)
- INTS13 (integrator complex subunit 13)
- KAT2A (lysine acetyltransferase 2A)
- KAT6A (lysine acetyltransferase 6A)
- KDM1A (lysine demethylase 1A)
- LDB1 (LIM domain binding 1)
- LMO1 (LIM domain only 1)
- LMO2 (LIM domain only 2)
- LMO3 (LIM domain only 3)
- MAVS (mitochondrial antiviral signaling protein)
- MED1 (mediator complex subunit 1)
- MEF2A (myocyte enhancer factor 2A)
- MEF2D (myocyte enhancer factor 2D)
- METTL23 (methyltransferase like 23)
- MLXIPL (MLX interacting protein like)
- MYOCD (myocardin)
- NKX3-1 (NK3 homeobox 1)
- NLK (nemo like kinase)
- PBX1 (PBX homeobox 1)
- PBX2 (PBX homeobox 2)
- PBXIP1 (PBX homeobox interacting protein 1)
- PER1 (period circadian regulator 1)
- PRDM16 (PR/SET domain 16)
- PSMC5 (proteasome 26S subunit, ATPase 5)
- PURA (purine rich element binding protein A)
- RELA (RELA proto-oncogene, NF-kB subunit)
- RPS3 (ribosomal protein S3)
- SDR16C5 (short chain dehydrogenase/reductase family 16C member 5)
- SKI (SKI proto-oncogene)
- SMAD2 (SMAD family member 2)
- SMARCD3 (SWI/SNF related, matrix associated, actin dependent regulator of chromatin, subfamily d, member 3)
- SOST (sclerostin)
- SOX8
- SPI1 (Spi-1 proto-oncogene)
- SRF (serum response factor)
- SRI (sorcin)
- STAT3 (signal transducer and activator of transcription 3)
- STAT5A (signal transducer and activator of transcription 5A)
- TAF7 (TATA-box binding protein associated factor 7)
- TBP (TATA-box binding protein)
- TBX2
- TCF12
- TLE1 (TLE family member 1, transcriptional corepressor)
- TRIM6 (tripartite motif containing 6)
- TWIST1
- YAP1 (Yes1 associated transcriptional regulator)
- YY1
- ZBTB17 (zinc finger and BTB domain containing 17)
- ZBTB49 (zinc finger and BTB domain containing 49)
- ZBTB7A (zinc finger and BTB domain containing 7A)
- ZNF516 (zinc finger protein 516)
- ZNF653 (zinc finger protein 653)

Further genes annotated to more specific terms (203):
ARNT, AKAP8, TCF15, HEY1, SP3, FHL2, KAT8, CNOT1, ETS2, GATA3, ZFPM1, NR1H4, TCF7L2, HIPK2, USF1, PSMD10, SRARP, HEY2, MYOD1, A0A8I3PQF5, ARID1A, BBS5, MTA1, TTC8, ANK3,
ASCL2, ESR1, TP53BP1, CRX, DUSP26, LATS1, ZFPM2, BBS2, MTA2, GBX2, DCAF1, JUN, TCF23, TRIP4, CCDC62, TRIM24, POU4F1, WIPI1, SMAD4, TBX6, ANKRD2, BBS7, SIN3A, SMARCE1, AIP,
LOC119864477, NCOA3, GSC, CDK5RAP3, MLX, ID3, PADI2, RARB, REST, GATA2, GATA4, RNF6, LOC100686569, PRRX1, PARP1, TAF11, TBX5, LHX3, NR4A3, NFKBIE, MAP3K10, DCAF13, FOS, RARA, HIF1AN,
ID2, NCOA6, TACC1, AHR, TCF21, MED17, VDR, CRKL, HCLS1, GATA1, MED25, GSK3B, A0A8I3Q811, ATF2, TP53BP2, PAGR1, MED16, HDAC3, NFKBIA, A0A8I3Q9V1, SPEN, DAXX, IKZF4, HNF4A, HES6,
BBS1, DDX5, KEAP1, ISL1, MED30, NFE2L2, PRKCB, HAND2, TAF4, DDIT3, HIF1A, FIGLA, EPAS1, MIXL1, CITED2, ANXA4, TAF6, NCOA2, DNAJA1, LEF1, TAF4B, ZBTB8A, BHLHE41, TRIB1, BCL10,
PPARGC1A, SIK1, RBBP8, SLC30A9, USF2, TOB2, NR4A2, ASCL1, TBX20, DNAAF4, ZNF366, MMS19, MTDH, CRTC3, NIF3L1, WWP2, TMF1, SETD3, CALR, A0A8I3PQD1, ANKRD1, GTF2H1, NCOR1, SMARCB1, UHRF2,
HMGA1, SETD6, TAF10, ELK1, NOTCH2, MAD2L2, FOXP3, GFI1B, PDCD11, DDX54, HAND1, SOX17, FAF1, SETD1A, NR4A1, WBP2, COMMD7, C1D, BBS10, LOC100683001, THRAP3, RAD23B, CRTC1, DTX3L, ATF4,
DACT1, LRIF1, NCOA1, TRIB2, POU1F1, COMMD6, COMMD8, GTF2A1, ANKRD42, MKKS, DNMT3A, RNF14, NSD1, NR0B2, RARG, DHX9, CD34, BRD8, PIAS2, XPC, RNF25, TRIM68, BHLHE40, CRTC2, PROX1,
DMAP1, CRY2, PPARGC1B

GO term: DNA-binding transcription factor binding
Binding to a DNA-binding transcription factor, a protein that interacts with a specific DNA sequence (sometimes referred to as a motif) within the regulatory region of a gene to modulate transcription.
Identifier: GO:0140297
Parent terms: is a transcription factor binding
Child terms with annotated genes: cAMP response element binding protein binding (8); bHLH transcription factor binding (21); RNA polymerase II-specific DNA-binding transcription factor binding (218)
